GO term: proteasome core complex assembly
Species: Rattus norvegicus
Database: Gene Ontology annotations
Description: The aggregation, arrangement and bonding together of a mature, active 20S proteasome core particle complex that does not contain any regulatory particles.
Identifier: GO:0080129
Synonyms: 20S proteasome assembly
Parent terms: is a proteasome assembly
Aspect: biological process
Evidence codes: ISO sequence orthology

Genes annotated directly (1):
- Psmg1 (proteasome assembly chaperone 1): acts upstream of or within, ISO | involved in, ISO
